Set: PMC8339352-Table 1.Xlsx-Acute Inflammatory diseases-Up-regulated 4
Species: Homo sapiens
Database: Enrichr library Rummagene signatures
Study: PMC8339352
Set type: gene sets mined from supplementary tables of open-access papers
Resource: https://rummagene.com/

Labelled up (21):
AFG3L2, BNIP3, CLIP4, DDHD2, ECI2, HSPA9, HSPD1, KLRG1, PLEKHA8, PLEKHA8P1, RAB30, SET, SETSIP, SLC25A46, TMEM135, TOMM20, TOMM5, TOMM70, ZNF266, ZNF561, ZNF562
